Organism: Bos taurus
Source: Gene Ontology annotations
Aspect: biological process
Evidence codes: IEA electronic annotation

Genes annotated directly (1):
- NFKBIZ (NFKB inhibitor zeta): involved in, IEA

Further genes annotated to more specific terms (1):
- FOLR1 (folate receptor alpha)

GO term: response to folic acid
Any process that results in a change in state or activity of a cell or an organism (in terms of movement, secretion, enzyme production, gene expression, etc.) as a result of a folic acid stimulus.
Identifier: GO:0051593
Synonyms: cellular response to folate; cellular response to vitamin B9
Parent terms: is a response to vitamin; is a response to nitrogen compound; is a response to oxygen-containing compound
Child terms with annotated genes: cellular response to folic acid (1)
